Organism: Mus musculus
Source: Gene Ontology annotations
Aspect: molecular function
Evidence codes: IBA biological aspect of ancestor; IDA direct assay; ISA sequence alignment; ISO sequence orthology; ISS sequence or structural similarity

Genes annotated directly (3):
- Enpp1 (ectonucleotide pyrophosphatase/phosphodiesterase 1): enables, IDA PMID:23027977; IBA; ISO
- Enpp2 (ectonucleotide pyrophosphatase/phosphodiesterase 2): enables, ISS PMID:10473125
- Enpp5 (ectonucleotide pyrophosphatase/phosphodiesterase 5): enables, ISA PMID:11027689

Further genes annotated to more specific terms (6):
- Flad1
- Nudt12 (nudix hydrolase 12)
- Nudt13 (nudix hydrolase 13)
- Nudt17 (nudix hydrolase 17)
- Nudt6 (nudix hydrolase 6)
- Selenoo (selenoprotein O)

GO term: dinucleotide phosphatase activity
Catalysis of the reaction: a dinucleotide + H2O = 2 mononucleotides.
Identifier: GO:0004551
Synonyms: nucleotide pyrophosphatase activity
Parent terms: is a pyrophosphatase activity
Child terms with annotated genes: NAD+ diphosphatase activity (4); NADPH pyrophosphatase activity (2); NADH pyrophosphatase activity (6); FAD diphosphatase activity (2)
